Organism: Homo sapiens
Source: KEA3, STRING library
Content: functional partners from STRING

Associated proteins (1495):
WASF3, CAPN11, ABHD3, NCOR1, MAP2K3, PPP1CC, TRMT5, TTL, LMNA, ATXN3, NR1I2, TNFSF11, STX5, RAPGEF4, CASP1, TTR, KATNB1, PPP2R1A, EPRS1, OPRM1, MAP2K6, DCLK3, UBQLN1, ITPKB, CCNK,
MKLN1, PAK2, GPR37, CCNYL1, SEC22B, ELP2, HECW1, CDH17, PRCC, CDC123, CASP7, PPARG, OLR1, YWHAE, JUND, CRYAB, CAPN14, RAP2A, RTN2, MAPK3, CCT2, PCNT, S100G, ZNHIT2, APMAP,
AKT2, TGFBR1, GORASP1, EFNA1, PRKAA2, SLC17A7, MCM7, APOE, STK25, ANP32A, SLC6A4, PPP1CA, BRK1, UBE2E2, GRM8, NRXN2, KLC2, SHC1, FOXO3, SEPTIN7, CDK7, CHRNB4, DNTT, NGFR, PDE4A,
XBP1, AURKC, CYP19A1, DDC, CCND3, HSPA9, TMEM94, AR, RHOD, SNCAIP, DMBX1, ESYT1, ACIN1, ZNF805, PDXK, CYCS, APH1B, RNF19A, DLG1, EVI2A, CEBPB, KCNA1, BIN1, H1-5, HSPB1,
STX1A, IGBP1, DERL1, TOP2A, PPP1R3D, EFNA2, TRIQK, ESYT3, CREB1, CSNK1D, MAP1LC3B, PPP3CC, FARP2, CCS, CLASRP, HHEX, SLC1A1, DRD5, SET, SYP, CXCL8, NTF4, AMFR, GATA2, CAPN10,
FOXC2, PPP1R1A, MUL1, AHCY, SNAP91, GRM1, RAPSN, ICAM1, UBB, DAPK3, CCNA2, SEMA3E, TSC2, SRSF1, AURKA, SGK2, ARHGEF12, UCP2, IL6, GRIN2C, RUNDC3B, ENO2, CDH1, TRUB1, POU3F3,
SIRT5, GRIP1, KIF5B, ITGB3, CALB1, BAG6, TNF, MAP2K5, SFMBT2, SIRT4, MED1, SIRT1, NOS2, PDE10A, UQCRC2, GLUL, MAP3K4, H2AX, ACTC1, SIRT3, NRAS, KCNB2, GABARAP, OPTN, TCF7L2,
PTK2, CASK, SPDYE4, REM1, SUMO2, SEMA7A, SNAP25, LRRK2, ARHGDIA, HOOK2, CLIP1, DPYSL5, CCNB2, RYR3, VIRMA, NOX1, E2F1, PTGS2, TUBG1, EMX1, ADRB2, RERE, LYN, LPL, ACTN1,
EEF2, ERBB3, PSMB5, AKT3, SEMA4C, CAPN7, CRMP1, PRKAR1A, SEMA6C, NAIP, CCDC88A, GRIN2B, SLC18A2, ATP13A2, H2BC1, TSSK2, RAB3A, STMN3, BICD2, SIAH1, ATG7, TP53, TNKS, DRD2, CDC34,
KCNJ11, PIK3C3, CAPN1, DNM1L, STMN2, GUK1, MEF2C, HDAC3, CSNK1E, UBE2L6, TOP1, WNT1, AXIN1, CBARP, MAPK11, PRDX1, AGT, H3-7, HEXIM1, DRD1, STS, DLG4, RELN, CDK5R1, ULK3,
PPP6C, TPPP, RAB11A, MRAP, NPEPPS, PDIA3, RPS2, NFATC4, PEA15, CCNP, ACTG1, UBE2L3, SP1, BRCA1, PPP5C, KCNQ2, SEMA3B, FBXO2, FOXP3, ST13, MAGI3, PGA5, YWHAB, CNPPD1, P2RX3,
VIM, H4C13, EOMES, PIM2, EFNA4, GORASP2, HDAC2, SEMA4G, DAXX, SKP2, KIF3A, ASTN1, SLC8A2, S100B, MAG, MKNK1, ADCY8, HSPB3, PPFIA3, BCAR1, DCTN2, VEGFA, DCC, STK17B, FEN1,
RB1, ENDOG, ARPP19, SRF, TIGAR, AIFM1, ARPC2, HES5, MCL1, UVRAG, CALU, PSEN2, VRK3, CCT6A, SGK3, CHN1, PLA2G4A, RDX, ERCC1, ARC, NR2F2, NEUROG1, GSK3A, SMARCA4, MAP2K4,
HAP1, PAX8, STMN1, EGFR, SLC5A3, NEUROD1, TRIB2, SLC6A3, HDX, DLGAP1, C6orf58, RTN4, HSPA8, FADD, PLK5, HTT, SEMA6D, NTRK2, ELP3, MCPH1, NGB, UNC5D, UNG, SYT12, MFN1,
CCNB1, APBA1, CHORDC1, TPPP2, PAFAH1B2, PARK7, ATG4D, CDK2, CNTN2, UCHL3, PLK2, RPTOR, ITGB1, GNG4, PLXNA3, HTRA2, TUBA1A, CASP2, NCOA6, PLK1, GOLGA2, KLC1, TXN, AFDN, EPHA6,
DAB2, SHH, RCC1, GGT1, CRHR1, OPRK1, KCNA2, GAD1, WNT2, NR4A2, FN1, PIN4, GRM7, ITPKC, ABI2, AGAP2, ADAM9, CCP110, IL10, MMP2, YES1, CAPNS2, XPO1, RBFOX3, TPX2,
CAPN13, IL1B, MARK2, SLC32A1, PTK7, RGL2, GRIN2D, CTSD, C8B, DCAF1, SYN1, CDC25A, PRDX3, HDAC4, CDC73, NPAS4, TRPV1, EIF5, PDIA4, TRPA1, NF1, ITPR1, RAB3C, LEF1, EPB41,
SEMA3A, MYO1E, WASF1, ISOC1, LGALS3, PPP4C, MAPK8IP3, REST, NTRK3, NCOA3, STK17A, OLIG2, PURA, ADAM17, DCX, CCNG1, TSC1, MCM6, GRM5, DYNC1H1, ADGB, KCNMA1, SMN2, TRARG1, PPP1CB,
AGRN, UBE2D3, CCT5, PPIF, SRC, NR1H3, DNMT3A, IGF1, SGK1, ARHGAP1, SYNJ1, HMGCR, MGAM, KIF11, MYCN, GLUD1, GGA3, CPLX1, STK16, SYN3, KATNA1, POTEF, GABRR3, NR4A3, ETS2,
CTNNB1, NSF, IFNG, MAP2K2, PPP5D1P, LGALS4, CAMK1D, BCHE, UBTF, UBE2J1, GPRIN1, CACNA1B, STUB1, RNPS1, DLL1, RAB3D, RHOB, ARG1, GAPDH, FASLG, PPARA, SLC26A5, ARFGEF2, KIF26B, MAP2K1,
RHOG, PPA1, ALS2, LRP8, SH3GLB2, NBR1, CDK5RAP3, EZR, CDK4, NRAP, CDKN1B, CDK20, ERBB2, MTMR2, TARDBP, MAPK9, GADD45A, COL25A1, NCKAP1, TNNT1, SIRT6, SSR4, SEMA6A, APEX1, NIM1K,
KIF17, H4C16, E2F7, POSTN, PHF13, TCP1, RND1, CAMK1, ECE1, STK24, DLGAP4, R3HDM1, H4C4, TRIM13, PVALB, NISCH, APLP2, ARPC1A, ABL1, PLXNA4, ALOX5, MAPKAPK3, IFNAR1, RIMS1, SPAG9,
H4C9, STIP1, TXNL4B, CABLES2, SOD2, BHLHE40, IGFBP6, AP2S1, ARHGAP35, EPHB2, GABARAPL2, PLXNA1, CNR1, RXRB, PPP2R3A, ACTN2, SH3GL1, ESYT2, PHF1, EFNB1, PPARGC1A, PGRMC1, CDK5RAP2, E2F2, STAT3,
OPRD1, NEFH, BIN3, SCARF1, HCK, AURKB, LMNB1, PARP1, FKBP4, ELF4, BAG1, CAPN6, PPID, MYO18A, BSG, PPP1R9B, PIKFYVE, GPS2, ELAVL1, SMAD2, ARHGEF11, CSF2, CAPN2, EDAR, MAGI2,
CDK16, GPX1, TSSK3, H1-0, CAPN9, F11, DOCK1, BSN, NR3C1, RANBP2, FKBP5, ROR1, MARCKS, ARPC3, MIB2, ROBO1, SS18L1, IGDCC3, ZNF423, FGF13, PIDD1, EHMT2, THOP1, DOK7, HDAC1,
KCTD17, KIF5A, OPN4, PSEN1, GRIA4, CHKA, FRK, SYNJ2, TGFBR2, ILK, IGF1R, ADIPOQ, GYS2, RND3, PRKACG, KRAS, BCL2L11, HSP90AA1, STH, MAOA, MSC, TIAM2, ALDH7A1, IAPP, GDNF,
MAPKAPK5, NRGN, PEBP1, UNC13A, DYRK1A, KIF1A, CRH, PPM1L, PPP3CA, ZFAND2A, ARF6, C2CD5, CDK5RAP1, ATP6V0D1, RPGR, EGF, CALM1, CCNB3, TAB2, SCN2B, CLOCK, CHEK2, CFD, CDK18, E2F8,
PTPA, RTN1, CCT3, MSN, DPYSL3, GCG, CASP8, KIF13B, GRIK2, MAOB, NFE2L2, TBX1, CREBBP, GGN, PSKH1, CDH2, NRG1, TIMM22, H1-2, FURIN, RD3, TLN1, PLSCR1, PPP3CB, CAPN3,
CEBPZ, IRS2, ADORA2A, YBX3, ZNF142, UBA1, CAMK4, E2F5, H4C5, ADAM10, SETX, ITSN2, HCRT, CDC42, CUL1, HTR2A, SLC30A8, TSSK1B, RGCC, MYOD1, ENSA, INSR, FGF2, NGEF, YY1,
FKBP1C, TCF21, PSMB7, CALB2, PHKG1, PLXNB2, LDLR, SULT2B1, DLG2, NOTCH1, SMN1, MAPK8IP1, TPPP3, SEPTIN11, CACNA1A, FIS1, ATG4C, PAK1, IL1A, RAC3, DAB1, BECN1, PIP5K1C, HSPA5, PRDM10,
IDE, RHOC, PICALM, MTOR, MOS, DNM1, HSP90AB1, MARCHF5, DLG3, AMPH, DMD, UBE2K, SOX18, WWOX, EPHA10, NEFM, ZFAND2B, FHIT, UBE2S, MME, ZNF17, KIFAP3, MYH10, FIBP, SMAD3,
BCL11B, MUSK, P4HB, KLC3, HNF4A, TLR2, BMP7, BACE2, BLK, CCT8, KANSL1, SYT11, PTPN5, OSBPL2, CHEK1, PAK4, CABIN1, RAB5A, DNAJC6, TRH, KDR, GAP43, RPS6KB1, FGF21, ITIH4,
CNTNAP1, SYNGAP1, HTR2C, TXNDC9, ASF1B, BHLHA9, RPS25, GYS1, CCNH, NEUROG2, CABLES1, SLC2A4, SCAND1, DIPK1B, DECR1, FOS, PPARD, ANXA2, CSNK1A1, CAT, MT-ATP6, HTR3A, DBN1, RHOBTB2, FHL2,
HOMER3, VCP, LAMA3, RPS6KB2, IGF2R, CCNE2, CHAT, SEMA4D, GGTLC3, PTGDR, NDST4, EFNA5, AIF1, DNM3, FMN1, ITPKA, SEMA5B, GAD2, RACK1, EPS15, XIAP, RBL1, SCN1A, ATP6V0D2, CDKN2C,
SIRT2, DVL1, MYO1C, GSKIP, CFL1, AIMP2, CALM2, VAMP2, MT-CO1, TNKS2, MFN2, PTPN21, PIM3, SKP1, NGF, FOXO1, CCNG2, ATM, EPHA1, PDIK1L, HDAC9, SLC1A2, SAG, ABCG1, KAT5,
RALB, WAS, BBC3, MKNK2, SOD1, NDEL1, DHDDS, SENP1, FOXG1, GAK, PLXNA2, PIM1, HDAC11, HOPX, ODF1, NR2F1, CDKN1A, TGFB1, APBA2, JAG2, RAC1, CD40LG, IL10RB, MYLK4, TLR4,
UQCRC1, DRD3, NUP93, SEMA3C, ATF4, EFNB2, SERTAD2, RIN1, CDC25C, GADD45B, MMEL1, PTS, NLGN1, HTR1A, EPHA3, H4C12, SORL1, ABCA1, EZH2, PLEK, JUN, YWHAQ, IRAK4, SPAST, SUMO1,
SRGAP3, LEP, NCOR2, HTR7, CASP6, UBE2I, HLA-C, CTF1, GFAP, FST, CDK8, CDKN3, RXRA, CEBPA, GPHN, CAMK2G, GSN, POLR2A, A2M, SEC22A, CDKN2B, AGER, MYC, BRCA2, CCNT2,
ROR2, ATG12, E2F4, CAPN5, IPO13, CUL3, LHX2, EFNA3, PRKN, NUMB, RASGRF1, CASP3, PRNP, VASP, SATB2, FOSB, CCNL2, ADORA1, INS, TFAP2A, CYFIP2, AKT1, MBP, BAG5, SMURF1,
PRDX2, CCT4, GIT1, AHNAK, NES, KRT71, GRB2, PPP1R3B, HSF1, MYH9, EPHA4, CHM, ATP7A, CAMK1G, FKBP7, GATA3, PLEKHG5, ANK3, ATXN1, PLD1, SEMA4F, FUS, RNF5, E2F3, RRAS,
CACNA1C, ADORA2B, MAP3K8, FTO, NPY, PSMA7, YBX1, NDE1, PAFAH1B1, E2F6, SCN2A, TSSK4, STK32B, CSNK2A2, CPAP, DCTN5, CHRNA4, ATXN2, PACRG, NEXN, GRIA1, ARPP21, TSSK6, RHO, CDK1,
WNT3, MAP1B, CDKN1C, IGF2BP2, CYBB, ADD1, NCK1, GSTA1, FYN, PALM, CAMK2D, CDC42EP4, H4C3, NEFL, CAMK2A, ATG5, MFF, MDM2, TPH1, CCNO, H4C15, PRKG1, STXBP1, CAPN15, EPHB6,
BDNF, DAPK2, DPYSL4, GRIN2A, MECOM, SEPTIN5, CXCR4, HIF1A, SH3GL3, GJA1, CSK, SHANK1, FOXM1, PON1, ITSN1, SOAT1, NTF3, ARF5, WASF2, RPS6, NEDD8, SLC16A1, CCR2, H4C6, APLP1,
RND2, H4C14, PPFIA1, APPL1, PRKACA, NEDD4, CORO1A, GLI3, NCSTN, NOS1, SNCA, PGR, CHRNB2, MAPK14, SEMA5A, FGGY, FSD1, CCND2, PPP1R2, PURB, AKAP5, VPS72, ACTB, SST, CNTF,
CCNY, MEF2D, HPGDS, MAPK8, RPL34, LMNB2, ACTG2, PLD2, KCTD20, TUBB2A, BACE1, EXOSC4, MAPRE3, ALG3, CSNK2A1, HSPBP1, BUB1, SPAG16, CDK14, GJB6, PLXNB3, CKS1B, DNAJB1, CCNF, PPP1R9A,
ADCY1, MAP2, KALRN, STK32C, BCL2L1, ARHGEF9, BRD4, CTTN, ESR1, ROCK1, SFN, PPP1R1B, CAMKV, TLN2, CCND1, QPCT, FSD1L, PLXND1, TBR1, TBC1D31, POMC, DCTN1, HMOX1, HDAC6, ATF6,
EDA, MAPKAPK2, MAPK10, TTBK1, MEF2A, IGF2, BMI1, APH1A, WDFY2, LIG4, PSKH2, VPS35, TNS1, YWHAZ, PALS1, GBP1, PRKACB, KIF3B, ZC3H14, PACSIN1, SYT1, NAV1, OGT, SV2A, ABI1,
NCOA1, CTSE, CDC37, RHOBTB1, PAX6, SARNP, GRIN3A, FMR1, STK32A, RPS6KA1, H4C11, RXRG, RPE, CRKL, ASF1A, CTSB, APBB2, ROCK2, MAPT, ATG4B, ITGA3, R3HDM2, LRPAP1, PTGDS, PIN1,
H4C8, DPYSL2, CCT7, DISC1, RAPGEF1, SYT4, APP, SLC45A2, KIF1B, CDKN2A, CDKAL1, KNG1, STK11, NPS, NRXN3, SUB1, ARHGEF28, TNFRSF21, CUX2, LMTK1, RGS2, CEP152, TAC1, STX4, MAP2K7,
IL4, RASA1, ACTR10, MMP9, CDK3, TCERG1, MDM4, HRAS, KCNB1, CCNI, ALB, GRP, DIS3, CDKN2D, TBCE, TIAM1, TRIM3, HDAC5, LIMK1, NDST3, HDAC7, PITPNA, ASTN2, PPP3R1, GRM3,
CDC20, AFP, NTN1, RUNDC3A, STK26, CLU, MAPK8IP2, STAT1, CCNE1, TUBA4A, NRP2, PINK1, H2BC21, FIG4, STMN4, CD200, TH, FZR1, PDYN, HSP90B1, STIL, CSNK2B, FRMPD1, ADGRE2, H4C1,
ABHD1, GCK, SYN2, COPS5, PRKX, VDAC1, AP5B1, EIF2B2, VLDLR, LRP4, CD82, CACNG2, UCHL1, VAPB, DRD4, CTNND2, BCL2, WNT2B, PXN, CCK, DAD1, SEMA6B, MPP7, TUBB, ERBB4,
PPP2CA, SCNN1G, H4C2, CAST, ALDOA, UBE3B, PPP2R5D, PPA2, SYT2, MAP3K1, PSENEN, CCNI2, TRIP10, SIGMAR1, CSF1, CHMP2B, EIF2S1, PTPN11, CCNA1, CCNT1, KCNQ5, SUDS3, RALA, LMTK2, IRS1,
RAP1GAP, GRB10, NPC1, SH3GL2, CDK5R2, ADCY5, GRIA2, HTR1B, CAMK2B, CAPN8, TPH2, COMMD9, CAV1, RASGRF2, CAPNS1, CNTLN, MESP2, SIRT7, SPDYA, TPO, DPYS, NEK2, DNMT1, PTPN2, TMED10,
SYT7, GGT2P, CUX1, PI3, DCLK2, SLC1A3, KLK3, RAPGEF2, DLGAP5, KIF2A, SMPD2, FRMPD3, SOX2, GSK3B, ZYX, ELAVL4, DIXDC1, WDTC1, CRK, APBB1, HSPB8, PACS1, CHFR, FLNA, GART,
GRIN1, APAF1, NUDC, TRPM7, PRDM16, EPHA5, NRP1, HTATSF1, HDAC8, HOMER2, SEMA3F, SEMA3D, EPHA7, RELA, CDK6, ANK1, SH3GLB1, OPRL1, RAC2, PDPK1, NOS3, ACTA1, LRP1, HTR6, HOMER1,
ZBTB20, SEMA4B, RING1, SQSTM1, PGRMC2, PNCK, A1BG-AS1, CASP9, DNM2, UFL1, CDC25B, SEMA4A, FBXW7, RAB3B, CTNNA1, EFNB3, PMAIP1, KCNK17, ACHE, PCK1, SEMA3G, RTN3, NTS, CCNQ, NR4A1,
NMUR2, PREX1, LAMP1, CALD1, TGM7, PCK2, MIB1, HSPA4, PICK1, UBE3A, WNT3A, WASL, LSM5, METAP2, HDAC10, HLA-DQA1, TMTC1, HSPB2, CCL2, MIR9-1HG, OSBPL1A, PAK3, OPA1, GABARAPL1, TWF2,
H6PD, EFHD2, MN1, WDR62, MECP2, MAPK1, SORBS3, ATG4A, ANXA5, WEE1, NENF, GRIA3, FABP4, WDR20, CALM3, UBE2D2, CHRNA3, CCNC, NTRK1, CSNK1A1L, FGFR1OP2, SYNM, APBA3, RPEL1, ASPM,
PHKG2, PRSS50, EP300, RHOA, CKS2, ALDOC, EGR1, ITPR3, CAPN12, ICAM5, VCL, SOX6, GOT2, NUBP2, SLC5A7, GJB2, BICD1, RANBP9, PTEN, PCNA

Kinase: CDK5 (cyclin dependent kinase 5)
